Organism: Homo sapiens
Source: Harmonizome dataset GeneRIF Biological Term Annotations
Set type: biological term
Association: gene-biological term associations from literature-supported statements describing functions of genes
Measurement: association by literature curation

Genes (80):
ALPL, APOA1, APOC1, AQP1, AQP8, ATM, AXIN1, B2M, BAK1, CA2, CCNE1, CD247, CD34, CD4, CDKN2A, CFL1, CFLAR, CFTR, CXCL8, CYB5A, CYP3A4, DIAPH1, DYNC1H1, FAS, FCER1A,
FCGRT, FLT1, FLT3LG, FYB1, GATA2, GLRA1, HEPH, HOXB4, HSD17B2, HUNK, IL1A, IL2, IL7, KLF1, LETM1, MAD2L1, MAPT, MIRLET7A1, MYC, NAIP, NAMPT, NBN, NES, NPY2R, NPY4R,
PGF, PIK3CA, PPP2CA, PTGS2, RAD50, RB1, RHOA, RPA1, RUNX2, SDHB, SLC25A15, SLC25A2, SNAP25, SORBS2, STX1A, TAP1, TERF2, TERF2IP, TERT, TMBIM6, TNFRSF4, TNFSF13B, TRB, UBE2S, VASP,
VDAC2, VHL, WASF2, WWOX, XPO1

Gene list: reconstitution
